# LL0XNC01-237H1.3

Organism: Homo sapiens
Source: miEAA, NPInter mature

microRNAs (1):
- hsa-miR-593-5p
